PMC8390679-41467 2021 25186 MOESM5 ESM.xlsx-HOXD4-Unnamed 4 HOXD4
Homo sapiens, Enrichr library Rummagene transcription factors

Study: PMC8390679
Set type: gene sets mined from supplementary tables of open-access papers
Resource: https://rummagene.com/

Genes (35):
- BTBD7 (BTB domain containing 7)
- RARA (retinoic acid receptor alpha)
- ETV2 (ETS variant transcription factor 2)
- ADNP (activity dependent neuroprotector homeobox)
- LIPG (lipase G, endothelial type)
- KIF11 (kinesin family member 11)
- REC8 (REC8 meiotic cohesin complex component)
- BAIAP2L2 (BAR/IMD domain containing adaptor protein 2 like 2)
- HOXB3 (homeobox B3)
- COL25A1 (collagen type XXV alpha 1 chain)
- FEM1C (fem-1 homolog C)
- KIF1A (kinesin family member 1A)
- GRHL3 (grainyhead like transcription factor 3)
- SPINT1 (serine peptidase inhibitor, Kunitz type 1)
- PHKG1 (phosphorylase kinase catalytic subunit gamma 1)
- LOXL2 (lysyl oxidase like 2)
- DLX2 (distal-less homeobox 2)
- FOXI3 (forkhead box I3)
- HUWE1 (HECT, UBA and WWE domain containing E3 ubiquitin protein ligase 1)
- CACHD1 (cache domain containing 1)
- GAS2L3 (growth arrest specific 2 like 3)
- ART5 (ADP-ribosyltransferase 5)
- WNT5A (Wnt family member 5A)
- NEK7 (NIMA related kinase 7)
- SHB (SH2 domain containing adaptor protein B)
- ERBB3 (erb-b2 receptor tyrosine kinase 3)
- INTS6 (integrator complex subunit 6)
- GNMT (glycine N-methyltransferase)
- CREBBP (CREB binding lysine acetyltransferase)
- SPSB4 (splA/ryanodine receptor domain and SOCS box containing 4)
- STRN (striatin)
- PRICKLE1 (prickle planar cell polarity protein 1)
- MSX1 (msh homeobox 1)
- SMAD6 (SMAD family member 6)
- GPR37 (G protein-coupled receptor 37)
